Organism: Rattus norvegicus
Source: miEAA, GO Annotations mature

microRNAs (1):
- rno-miR-145-5p

microRNA set: negative regulation of protein localization to nucleus (GO:1900181)
